Relations of Homo sapiens REPIN1 in MSigDB transcription factor motif sets, through Pathway Commons

REPIN1 controls expression of AAK1; AARSD1; ABCB9; ABCE1; ABHD16A; ABHD4; ABI2; ABL1; ABLIM1; ABR; ABTB2; ABTB3; ACE; ACMSD; ACSL4; ACTA1; ACTB; ACTC1; ACTG2; ACTN3; ACVR1; ADAMTS2; ADAMTS4; ADAMTS8; ADAMTSL2.
REPIN1 controls expression of ADCY4; ADCY8; ADGRB3; ADGRG4; ADGRL3; ADO; ADRA2C; AFF4; AGAP2; AGBL5; AICDA; AIF1L; AKAP2; AKAP9; AKR7A2; AKT1; AKT2; ALDH1A1; ALK; ALPK2; ALS2; AMER1; AMOT; AMPH; ANAPC10.
REPIN1 controls expression of ANGEL1; ANGPT1; ANGPT4; ANGPTL2; ANK1; ANK2; ANKRD1; ANKRD12; ANKRD20A11P; ANKZF1; ANP32A; ANXA6; ANXA8; AP1S2; AP3D1; AP5M1; APBA1; APBA2; APBB2; APBB3; APLN; APOA5; APOBEC2; APOD; APOO.
REPIN1 controls expression of APP; APPBP2; AQP2; AQP5; ARF4; ARFGEF1; ARHGAP24; ARHGAP33; ARHGAP44; ARHGAP45; ARHGAP8; ARHGEF2; ARHGEF5; ARHGEF6; ARID1A; ARL6IP5; ARMC5; ARMC8; ARNT; ARPP21; ART1; ASB14; ASB16; ASB2; ASB5.
REPIN1 controls expression of ASIC2; ASPA; ASS1; ATF7IP; ATG9A; ATOH8; ATP13A4; ATP1A2; ATP1B2; ATP1B4; ATP2B3; ATP4A; ATP5PD; ATP6V0D1; ATP6V1A; ATP6V1C1; ATP6V1D; ATP6V1E2; ATXN7L2; AZIN1; B3GALNT2; B3GALT2; BACE2; BACH1; BACH2.
REPIN1 controls expression of BAHD1; BAIAP2; BAP1; BARX2; BAZ2A; BBLN; BCAS3; BCL11B; BCL2L2; BCL6; BCL6B; BCL7A; BCL9L; BEND4; BEST2; BEST3; BEX2; BFSP2; BICRA; BMF; BMP1; BMP6; BMPR2; BMT2; BNC2.
REPIN1 controls expression of BNIP2; BNIP3; BORCS5; BRD4; BRINP1; BRINP3; BRSK2; BSCL2; BTBD3; BTF3P11; BTG1; BTG2; C11orf52; C11orf87; C1QTNF1; C1orf116; C6orf47; C6orf62; C7; C7orf33; CA11; CA3; CABP1; CACNA1G; CACNA1H.
REPIN1 controls expression of CACNA1S; CACNA2D3; CACNB1; CACNB2; CACNG2; CADM2; CADPS; CALCA; CALCOCO1; CALM2; CALM3; CAMK2G; CAMKV; CAPZA3; CASK; CASKIN1; CASKIN2; CAST; CATSPER2; CAV3; CAVIN2; CBFA2T2; CBFA2T3; CBX6; CCAR2.
REPIN1 controls expression of CCDC102A; CCDC138; CCDC177; CCDC186; CCDC191; CCDC26; CCDC43; CCDC65; CCDC71; CCDC78; CCDC85B; CCL27; CCL4; CCND2; CCNE2; CCNJ; CD247; CD276; CD47; CD72; CD79B; CD9; CD99L2; CDC25B; CDC42EP3.
REPIN1 controls expression of CDC42SE1; CDCA3; CDH13; CDH3; CDH6; CDHR5; CDK18; CDK2; CDK2AP1; CDK5; CDK5R2; CDKL5; CDKN1B; CDKN2C; CDKN3; CDO1; CDX1; CELA3A; CELF3; CERKL; CFAP57; CFAP65; CHAC1; CHAT; CHD4.
REPIN1 controls expression of CHFR; CHID1; CHPF; CHRD; CHRNA1; CHRNE; CHRNG; CIBAR2; CILP; CITED2; CKM; CLDN15; CLDN2; CLEC14A; CLEC4D; CLIP1; CLPS; CLSTN2; CLVS1; CMKLR1; CMKLR2; CMTM5; CNIH2; CNNM2; CNP.
REPIN1 controls expression of CNTD1; CNTN2; CNTN4; CNTN6; CNTNAP5; COA3; COL22A1; COL2A1; COL5A3; COL7A1; COLEC12; COMMD3; CORO2B; COX6A2; CPA6; CPEB3; CPEB4; CPS1; CRACR2A; CRB1; CRCT1; CREB3L1; CREM; CRHBP; CRIP2.
REPIN1 controls expression of CRMA; CRYAB; CSDE1; CSF1R; CSMD3; CSNK1G2; CSRNP3; CTSD; CTXN1; CUL7; CUTA; CXCR5; CXXC4; CXorf58; CYP2F1; CYP46A1; CYP8B1; CYTH3; DAAM1; DACT1; DALRD3; DAO; DBH; DBNDD1; DCAF17.
REPIN1 controls expression of DCLRE1A; DCTN1; DCX; DDIT4; DDIT4L; DDR1; DDX17; DDX5; DENR; DEPTOR; DERL3; DES; DHRS3; DLC1; DLEU1; DLEU2; DLG2; DLGAP1; DLL1; DLL3; DLL4; DLX1; DMC1; DMD; DMPK.
REPIN1 controls expression of DMTF1; DNAJA1; DNAJB5; DNAJC1; DNHD1; DOC2A; DOCK4; DOCK6; DOCK9; DOK3; DOK7; DPCD; DPF2; DPH1; DPP3; DPP9; DRG1; DRP2; DSCAM; DTNA; DTX3; DUSP1; DUSP26; DUSP4; DVL3.
REPIN1 controls expression of DYNLRB2; DYSF; E2F1; E2F3; EBNA1BP2; EDC4; EDF1; EDN3; EFNA1; EFS; EGR1; EGR2; EIF2S1; EIF4ENIF1; EIF4G2; ELAVL2; ELAVL3; ELF4; ELL; ELL3; ELN; ELP4; EMILIN3; EMP3; EN1.
REPIN1 controls expression of ENO3; ENOPH1; EOMES; EPCIP; EPHA2; EPHB2; EPN2; EPN3; EPOR; ERBB3; ERF; ERH; ERLIN2; ERN1; ERP27; ESCO1; ESR1; ESRRA; ESRRB; ESRRG; ETF1; ETS1; ETV1; ETV5; EXOC5.
REPIN1 controls expression of EXOC6; EXTL1; EXTL3; EYA1; EYA2; EYA3; F11R; FAAP100; FAM110A; FAM120B; FAM131A; FAM178B; FAM193A; FAM193B; FAM217B; FAM222A; FAM50A; FBXL21P; FBXO24; FBXO36; FBXO40; FBXO5; FCER1G; FCGBP; FCRLA.
REPIN1 controls expression of FCRLB; FER1L6-AS1; FERRY3; FES; FEZF2; FGF1; FGF12; FGF13; FGF14; FGF17; FGF21; FGF7; FGF8; FGR; FHL3; FILIP1; FIS1; FLNC; FLRT3; FMO5; FNDC5; FNDC8; FOXA1; FOXD3; FOXN2.
REPIN1 controls expression of FOXO4; FOXP1; FOXS1; FRAS1; FREM1; FRMD5; FXR1; FXYD3; FZD9; GAB2; GABPB2; GABRA3; GADD45G; GAP43; GAS7; GATA1; GATA3; GCAT; GDNF; GEM; GFI1; GGNBP2; GHR; GIGYF2; GJA1.
REPIN1 controls expression of GJC2; GNB2; GNB3; GNG3; GNG8; GOLGA2P11; GOLGA7; GOLM2; GOLPH3L; GPBP1; GPD1; GPM6B; GPR162; GPR17; GPR174; GPR21; GPR34; GPR37L1; GPR62; GPX1; GREB1L; GRHL3; GRIK3; GRIN2B; GRIN2D.
REPIN1 controls expression of GRK2; GRK5; GRPR; GSDMA; GSK3B; GTPBP2; GZMB; H1-0; H2AC7; H2AZ1; H2BC3; H2BC7; H3C3; H3C4; HAPLN2; HCFC2; HDAC11; HDAC4; HDAC9; HECTD2; HES6; HHATL; HHEX; HID1; HIF1A.
REPIN1 controls expression of HIGD1B; HIP1; HIP1R; HIVEP3; HJV; HMGA2; HMGN2; HMHB1; HMOX1; HNRNPDL; HOOK1; HOXA3; HOXA5; HOXA6; HOXB1; HOXB5; HOXC12; HOXC4; HOXC6; HOXD10; HOXD3; HPCA; HPSE2; HRAS; HRC.
REPIN1 controls expression of HS3ST4; HSD11B1; HSD17B8; HSD3B7; HSH2D; HSPA5; HSPB2; HSPB3; HSPB6; HTR2C; HTR3A; HTR5A; HYAL2; ID1; ID3; IDH2; IFNL2; IFNL3; IGF1; IGF1R; IGFBP3; IGFBP6; IKZF2; IL10; IL11.
REPIN1 controls expression of IL11RA; IL17B; IL1RAPL2; IL24; IL34; IMMP1L; IMPDH1; IMPG1; INA; INHA; INPPL1; INSR; IP6K3; IPCEF1; IRAG1; IRF2BPL; IRX4; ISL1; ITGA3; ITGB1BP2; ITGB8; ITPR3; ITSN1; JAG1; JAKMIP2.
REPIN1 controls expression of JAKMIP3; JMJD1C; JPH1; JPT1; KCNA2; KCNE4; KCNH2; KCNIP2; KCNIP3; KCNJ13; KCNJ16; KCNJ2; KCNK5; KCNMA1; KCNMB1; KCNMB3; KCNN2; KCNN3; KCNQ1DN; KCNQ4; KCNQ5; KCNS2; KCNS3; KCTD8; KDM2A.
REPIN1 controls expression of KDM4C; KIF1B; KIF4A; KIFC3; KIRREL2; KLF10; KLF12; KLF13; KLF5; KLF8; KLHDC2; KLHDC7A; KLHL1; KLHL40; KLHL41; KLK1; KLK13; KLK2; KMT2A; KNCN; KRT19; KRTCAP2; KSR2; KTN1; L1CAM.
REPIN1 controls expression of LAMA5; LAMB2; LBX1; LCK; LDB3; LDLRAD4; LEF1; LEMD2; LENG9; LGALS1; LGI1; LGI3; LGI4; LGSN; LHFPL1; LHFPL2; LHX2; LHX3; LIMK2; LINC00303; LINC00482; LINC00487; LINC00670; LINC01138; LINC02872.
REPIN1 controls expression of LINC03124; LMF1; LMO4; LMOD3; LNX1; LONRF1; LOXL1; LOXL4; LRBA; LRCH1; LRCH4; LRFN5; LRP1; LRP5; LRRK1; LRRN1; LRRN2; LRRN3; LRRTM1; LRRTM3; LRTM1; LSP1; LTA; LTBP1; LUC7L.
REPIN1 controls expression of LUC7L3; LURAP1L; LY6G6E; LZTS2; MACROD1; MAF; MAGED1; MAGI1; MAN1A1; MAN1C1; MAN2B1; MANBA; MAP1A; MAP2K5; MAP2K6; MAP3K13; MAP3K3; MAP3K5; MAP3K8; MAPK4; MAPK8IP1; MAPRE3; MARCHF1; MARCHF5; MARK2.
REPIN1 controls expression of MASP1; MAST1; MATN1; MBNL1; MBNL2; MBP; MCAM; MCF2; MCOLN1; MDK; MDM2; MED13; MEF2C; MEF2D; MEGF10; MEGF8; MEIS2; METTL8; MFNG; MFRP; MFSD2A; MGLL; MID2; MINDY1; MIR1-1HG.
REPIN1 controls expression of MIR22HG; MIR9-1HG; MITF; MKRN4P; MLIP; MLLT11; MLYCD; MMRN2; MOB2; MOB3C; MOG; MORC3; MOS; MOSPD1; MPPED2; MPRIP; MRGPRF; MRPL14; MRPS6; MSS51; MSTN; MT1E; MTIF2; MTMR10; MTMR4.
REPIN1 controls expression of MTSS1; MUC15; MUSK; MXI1; MYADM; MYBL2; MYBPC1; MYBPH; MYC; MYCBP; MYCLP1; MYCN; MYF5; MYH13; MYH3; MYH4; MYL11; MYL3; MYL6B; MYLK; MYO18A; MYO18B; MYO1C; MYO1F; MYO7A.
REPIN1 controls expression of MYOT; MYOZ1; MYOZ2; MYOZ3; MYT1; NAA30; NAA50; NACA; NADK2; NAGLU; NANOS1; NAP1L5; NAPB; NAPEPLD; NAV1; NAV3; NBEA; NCAPH2; NCDN; NCF4; NCKAP5; NDNF; NDRG1; NDST2; NDST4.
REPIN1 controls expression of NDUFA4; NDUFC1; NEB; NECTIN3; NEDD4; NEDD4L; NES; NEURL1; NEUROD2; NEUROG3; NEXN-AS1; NFIX; NGF; NHLH2; NHLRC2; NID2; NIPBL; NKD1; NKX2-2; NLGN3; NNAT; NOL4; NOL4L; NOL9; NOSIP.
REPIN1 controls expression of NOTCH1; NOVA1; NPHP4; NPPA; NR2E1; NR4A1; NR5A1; NRBF2; NRG2; NRK; NRP2; NSG2; NTF3; NTF4; NTNG2; NTS; NUDT18; NUDT22; NUMBL; NUTF2; NXPH3; NXPH4; OBSCN; OGFOD2; OGG1.
REPIN1 controls expression of OLAH; OLFML1; OMA1; OMG; ONECUT2; OPCML; ORMDL3; OSBPL10; OSR1; OTUD7A; P2RX4; P2RX5; P2RY4; P3H3; PABPC5; PACSIN3; PADI2; PAICS; PAK3; PAK5; PAK6; PALM2; PALMD; PAM; PARP12.
REPIN1 controls expression of PARP8; PASK; PATL1; PAX1; PAX2; PBXIP1; PCBP2; PCBP4; PCDH18; PCDH9; PCF11; PCNX1; PCYT1B; PDAP1; PDE10A; PDE3A; PDE7A; PDGFB; PDHA2; PDK2; PDLIM2; PDLIM4; PEG10; PEPD; PEX7.
REPIN1 controls expression of PGF; PHF1; PHF23; PHF7; PHKA1; PHLDB1; PI4KB; PICALM; PIGN; PIK3AP1; PIK3CG; PITX3; PJA2; PKD2L1; PLAAT3; PLAC1; PLCB2; PLCZ1; PLEC; PLEKHA4; PLEKHA6; PLN; PLP1; PLPP7; PLS3.
REPIN1 controls expression of PLXNB3; PMEL; PML; PMP22; PNMA1; PNOC; PODN; POLD4; POLL; POLR1D; POLR3GL; POU4F1; PPAT; PPM1A; PPM1E; PPM1J; PPP1R16B; PPP1R17; PPP1R3D; PPP1R7; PPP1R9B; PPP2R3A; PPP2R5C; PPP2R5E; PPP3CA.
REPIN1 controls expression of PPP3CB; PRDM13; PRDM8; PREX2; PRICKLE1; PRICKLE2; PRKAA2; PRKACA; PRKACG; PRKAG3; PRKCB; PRKCG; PRKCQ; PRMT6; PROK2; PRPF39; PRR11; PRR14L; PRR30; PRRG2; PSD; PSD2; PSIP1; PSMD3; PTCH2.
REPIN1 controls expression of PTCHD1; PTGDS; PTGFRN; PTGIR; PTH1R; PTK2; PTK7; PTP4A3; PTPN1; PTPN6; PTPRS; PURA; PVALB; PYGM; QTRT2; RAB24; RAB26; RAB27A; RAB30; RAB33A; RAB3A; RAB3C; RAB5B; RABAC1; RAD51AP1.
REPIN1 controls expression of RAD51B; RAD51D; RAG1; RAI1; RAMP2; RAP2B; RAPSN; RARA; RASGEF1A; RASGRF2; RASL10A; RASL10B; RASL12; RASSF1; RASSF2; RBBP7; RBFOX1; RBFOX2; RBM15B; RBMS3; RCAN1; RCOR2; RCSD1; RDH10; REEP1.
REPIN1 controls expression of REEP6; RELA; RENBP; REPS1; REPS2; RERG; RESF1; RETNLB; RFX8; RGR; RGS12; RGS6; RGS7; RGS8; RHBDF1; RHOBTB2; RHOD; RIBC2; RIMS1; RIN1; RIPOR1; RIT1; RNF111; RNF121; RNF13.
REPIN1 controls expression of RNF14; RNF166; RNF19B; RNF213; RNF216; ROBO4; ROCK1; RPA3; RPL23AP32; RPL28; RPS6KB1; RPUSD4; RRAD; RRAGD; RSPO2; RSRC1; RTKN; RTL9; RTN2; RTRAF; RUFY1; RUFY4; RUNDC1; RUNX1; RUNX1T1.
REPIN1 controls expression of RUNX3; RUSC1-AS1; RXRG; RYK; RYR1; S100A2; S100A3; S100A8; SALL1; SBSN; SCAMP5; SCAP; SCFD1; SCN3B; SCN4A; SCN5A; SCRN1; SCT; SCUBE3; SELPLG; SEMA4A; SEMA6D; SEMA7A; SEPTIN3; SEPTIN4.
REPIN1 controls expression of SEPTIN7; SERF2; SERPINE1; SET; SEZ6; SGCG; SGIP1; SGK2; SGMS2; SH2B3; SH3BGRL3; SH3BP1; SHISA4; SHOX2; SIX5; SKA2; SKIDA1; SLC12A2; SLC12A8; SLC18A3; SLC1A4; SLC1A7; SLC22A17; SLC24A3; SLC25A26.
REPIN1 controls expression of SLC25A41; SLC26A10P; SLC29A4; SLC30A8; SLC35A4; SLC35C2; SLC38A3; SLC39A9; SLC43A3; SLC44A1; SLC44A2; SLC4A1; SLC4A2; SLC5A10; SLC5A7; SLC66A1; SLC6A14; SLC7A11; SLC8A3; SLITRK5; SLITRK6; SMARCA1; SMARCA2; SMARCA5; SMARCAL1.
REPIN1 controls expression of SMC1B; SMG5; SMYD1; SNCG; SNN; SNPH; SOBP; SORBS1; SORBS3; SOST; SOX10; SOX12; SOX2; SOX4; SOX5; SPAG6; SPATA31H1; SPATA6; SPCS1; SPECC1; SPEG; SPG21; SPIB; SPIN2A; SPINK5.
REPIN1 controls expression of SPOCK2; SPOP; SPPL3; SPRED1; SPRY4; SPTAN1; SPTBN1; SPTY2D1; SRC; SRCIN1; SRD5A3; SRF; SRP54; SRPK3; SRPX; SRRM3; SSC4D; SSX2IP; ST8SIA4; STAC3; STAR; STARD13; STAT2; STAT3; STAT5A.
REPIN1 controls expression of STAT5B; STIM1; STMN2; STOML2; SULT2B1; SUMO2; SUMO4; SUPT16H; SUPT5H; SUV39H2; SVIL; SYNC; SYNPO2L; SYNRG; SYT14P1; SYT16; SYT6; SYTL1; SYTL2; SYVN1; TACC1; TAFAZZIN; TAL2; TAPT1; TAPT1-AS1.
REPIN1 controls expression of TAS1R1; TBC1D2B; TBCC; TBR1; TBX3; TBX6; TCF12; TCF21; TCF4; TCF7; TEAD2; TEF; TENT5C; TFAP2C; TFAP4; TFDP2; TGFB2; TGFB3; TGFBR2; TGIF1; TGIF2; THPO; TIMP4; TINAGL1; TLE4.
REPIN1 controls expression of TLNRD1; TMEM100; TMEM104; TMEM105; TMEM109; TMEM125; TMEM126B; TMEM17; TMEM178A; TMEM182; TMEM184A; TMEM25; TMEM255A; TMEM35A; TMEM79; TMEM86A; TMEM8B; TMF1; TMOD3; TMOD4; TMT1B; TMUB2; TNFRSF19; TNFSF4; TNKS1BP1.
REPIN1 controls expression of TNNC1; TNNC2; TNNI2; TNNT1; TNNT2; TNNT3; TNRC6C; TNS1; TOB1; TOLLIP; TONSL; TOR1AIP1; TP53BP1; TP53INP2; TPCN1; TPI1; TPM2; TPM3; TPMT; TPPP3; TRAF3; TRAF4; TRAM1; TRAPPC3; TRERF1.
REPIN1 controls expression of TRIM39; TRIM46; TRIM54; TRIM62; TRIM8; TRIP11; TRIP4; TRIT1; TRMT10A; TRPC4; TRPM4; TRPT1; TRPV1; TSC22D3; TSC22D4; TSEN54; TSPAN33; TTLL7; TUBA1A; TUBA4A; TUBA4B; TUBA8; TUBB2B; TUBB4A; TUBG2.
REPIN1 controls expression of TUG1; TUSC2; TXN; TXNDC12; UBALD2; UBE2B; UBE2D3; UBE2H; UBE2K; UBE2O; UBE2W; UBR5; UBTF; UFM1; UGT1A7; UNC119; UNC13B; UNC45B; USF1; USO1; USP1; USP13; USP3; USP32; USP49.
REPIN1 controls expression of USP54; VAMP1; VAMP3; VAMP8; VAT1; VEGFA; VEZF1; VGF; VPS18; VPS45; VSTM2A; VWA5A; VXN; WBP1L; WBP2NL; WBP4; WDFY1; WDR25; WDR81; WDR83OS; WDTC1; WNK2; WNK4; WNT10A; WNT10B.
REPIN1 controls expression of WNT2; WNT2B; WNT4; WNT6; WNT7B; WNT8B; WNT9A; WWC2-AS2; XBP1; XCL2; XIRP1; XPNPEP1; XPR1; YARS1; YBX2; YPEL5; YTHDF2; YWHAZ; YY1AP1; ZBTB16; ZBTB18; ZBTB20; ZBTB25; ZBTB33; ZCCHC24.
REPIN1 controls expression of ZEB2; ZFAND3; ZFP36L1; ZFYVE1; ZFYVE26; ZMAT3; ZMIZ1; ZMYM2; ZMYM4; ZMYND8; ZNF133; ZNF232; ZNF267; ZNF277; ZNF326; ZNF384; ZNF385A; ZNF503; ZNF513; ZNF521; ZNF593; ZNF646; ZNF668; ZNF703; ZNF710.
REPIN1 controls expression of ZNF777; ZRANB1; ZSWIM8.
REPIN1 has its expression controlled by AHR; EBF2; MTF1; PTF1A; TCF3; TP53; ZEB1; ZNF384.